# intracellular calcium ion homeostasis

Organism: Escherichia coli K-12
Source: Gene Ontology annotations
Aspect: biological process
Evidence codes: IBA biological aspect of ancestor

A homeostatic process involved in the maintenance of a steady state level of calcium ions within a cell.

Genes annotated directly (1):
- yrbG (putative transport protein YrbG): involved in, IBA

Identifier: GO:0006874
Synonyms: cellular calcium ion homeostasis
Parent terms: is a intracellular monoatomic cation homeostasis; is a calcium ion homeostasis
